Transcription factor: nsy-7 (Transcription factor nsy-7)
Organism: Caenorhabditis elegans
Source: TF2DNA, genes with a predicted binding site upstream (part 2 of 3)

Predicted targets, continued:
F49H12.7 F49H6.12 F49H6.8 F52C12.6 F52C6.12 F52C6.13 F52C6.4 F52C9.3 F52D2.7 F52E1.17 F52E1.3 F52F12.9 F53A2.9 F53A9.3 F53A9.9 F53B1.2 F53B2.8 F53B3.5 F53B6.4 F53B6.5 F53B7.4 F53C3.1 F53C3.11 F53C3.3 F53C3.5
F53C3.6 F53E10.5 F53E10.6 F53E4.1 F53E4.2 F53F1.4 F53F10.8 F53F4.12 F53F4.15 F53F4.16 F53F4.4 F53F4.7 F53G12.13 F53G12.8 F53G12.9 F53G2.1 F53H2.3 F53H4.4 F54A3.5 F54A3.6 F54B11.11 F54B11.8 F54B3.1 F54B3.2 F54B3.4
F54B8.1 F54C1.6 F54C1.8 F54C8.1 F54C9.3 F54C9.7 F54C9.9 F54D1.1 F54D1.6 F54D10.9 F54D11.3 F54D12.10 F54D12.2 F54D12.7 F54D12.9 F54D5.2 F54D5.23 F54D5.3 F54D5.4 F54D5.7 F54D5.9 F54E4.3 F54E4.4 F54F12.1 F54F12.2
F54F2.7 F54F2.9 F54F7.8 F54G2.2 F54H12.4 F55A11.4 F55A11.7 F55A12.5 F55A3.2 F55B11.7 F55B12.10 F55C7.2 F55C9.11 F55C9.14 F55C9.15 F55C9.5 F55C9.6 F55D10.4 F55D12.2 F55D12.5 F55D12.6 F55E10.1 F55E10.4 F55E10.5 F55F10.3
F55F8.8 F55G11.6 F55G11.7 F55G11.8 F55G7.3 F55G7.4 F55G7.5 F55H12.3 F55H2.8 F56A11.7 F56A4.11 F56A4.2 F56A4.3 F56A6.5 F56A8.3 F56A8.5 F56A8.9 F56B3.11 F56C3.1 F56C3.3 F56C3.8 F56C4.1 F56C9.10 F56C9.3 F56C9.8
F56D2.2 F56D2.3 F56D2.5 F56D5.2 F56D5.5 F56D5.9 F56D6.13 F56D6.14 F56D6.6 F56F10.2 F56F11.4 F56F4.4 F56H1.10 F56H11.2 F56H11.6 F56H6.1 F56H9.8 F57A10.4 F57A8.10 F57B1.6 F57B9.3 F57C7.4 F57C9.4 F57E7.2 F57F4.1
F57F5.3 F57H12.5 F58A4.1 F58A6.2 F58A6.5 F58D12.1 F58D2.4 F58D5.3 F58D5.6 F58D5.7 F58D5.9 F58E2.4 F58E2.5 F58E6.13 F58E6.5 F58E6.6 F58E6.8 F58F12.1 F58F12.3 F58F9.1 F58F9.10 F58F9.11 F58F9.3 F58F9.6 F58G1.13
F58G1.2 F58G1.3 F58G1.7 F58G1.9 F58G11.4 F58H1.2 F58H1.7 F58H1.8 F58H7.1 F59A2.2 F59A3.7 F59A6.11 F59A6.12 F59A6.2 F59A6.3 F59A7.12 F59A7.2 F59A7.8 F59B1.2 F59B10.3 F59B10.6 F59B2.8 F59B2.9 F59B8.1 F59C6.12
F59C6.3 F59E12.8 F59F5.5 faah-4 faah-5 faah-6 famh-136 famh-161 famp-1 fan-1 far-4 far-5 fard-1 fars-1 fat-1 fat-4 fau-1 faxc-1 fbxa-100 fbxa-103 fbxa-104 fbxa-105 fbxa-11 fbxa-111 fbxa-114
fbxa-118 fbxa-125 fbxa-131 fbxa-142 fbxa-15 fbxa-150 fbxa-151 fbxa-152 fbxa-157 fbxa-159 fbxa-160 fbxa-167 fbxa-168 fbxa-169 fbxa-171 fbxa-174 fbxa-179 fbxa-181 fbxa-184 fbxa-185 fbxa-192 fbxa-194 fbxa-196 fbxa-197 fbxa-2
fbxa-20 fbxa-203 fbxa-211 fbxa-213 fbxa-215 fbxa-216 fbxa-23 fbxa-24 fbxa-25 fbxa-26 fbxa-27 fbxa-28 fbxa-29 fbxa-31 fbxa-39 fbxa-4 fbxa-40 fbxa-41 fbxa-42 fbxa-47 fbxa-5 fbxa-54 fbxa-57 fbxa-58 fbxa-62
fbxa-65 fbxa-66 fbxa-67 fbxa-69 fbxa-74 fbxa-78 fbxa-83 fbxa-84 fbxa-88 fbxa-94 fbxa-97 fbxb-1 fbxb-10 fbxb-100 fbxb-112 fbxb-115 fbxb-12 fbxb-14 fbxb-2 fbxb-20 fbxb-28 fbxb-30 fbxb-31 fbxb-33 fbxb-37
fbxb-41 fbxb-46 fbxb-47 fbxb-48 fbxb-50 fbxb-51 fbxb-52 fbxb-53 fbxb-54 fbxb-55 fbxb-56 fbxb-59 fbxb-62 fbxb-66 fbxb-68 fbxb-69 fbxb-7 fbxb-70 fbxb-75 fbxb-76 fbxb-77 fbxb-78 fbxb-79 fbxb-81 fbxb-82
fbxb-83 fbxb-84 fbxb-86 fbxb-87 fbxb-9 fbxb-93 fbxb-96 fbxb-98 fbxc-1 fbxc-18 fbxc-2 fbxc-26 fbxc-27 fbxc-3 fbxc-30 fbxc-31 fbxc-4 fbxc-43 fbxc-44 fbxc-45 fbxc-5 fbxc-51 fbxc-52 fbxl-1 fbxl-3
fcho-1 fdgt-2 fecl-1 feh-1 fem-3 fhip-1 fhod-1 fib-1 figo-1 fip-5 fip-7 fipp-1 fipr-1 fipr-14 fipr-20 fipr-21 fipr-23 fipr-26 fipr-27 fipr-28 fipr-3 fipr-4 fipr-5 fipr-6 fipr-8
fipr-9 fis-1 fis-2 fkb-3 fkb-5 fkb-6 fkh-7 fkh-8 flcn-1 fld-1 flh-3 flp-1 flp-11 flp-20 flp-23 flp-24 flp-26 flp-27 flp-32 flp-6 flp-9 fmil-1 fnci-1 fncm-1 folr-1
folt-2 fos-1 fpn-1.3 frh-1 frm-1 frm-7 frm-8 frpr-13 frpr-14 frpr-15 frpr-19 frpr-21 frpr-4 frpr-5 frpr-7 frpr-9 ftn-2 ftr-1 ftt-2 fubl-1 fubl-2 fum-1 fut-2 fut-3 fut-4
gad-2 gadr-2 gadr-3 gadr-5 gadr-6 gakh-1 gap-2 gap-3 gar-1 gar-2 gar-3 gasr-8 gba-4 gck-1 gck-2 gck-3 gclm-1 gcn-1 gcp-2.1 gcp-2.2 gcs-1 gcsh-2 gcy-11 gcy-12 gcy-13
gcy-14 gcy-19 gcy-29 gcy-3 gcy-31 gcy-33 gcy-5 gcy-6 gcy-9 gdh-1 gei-14 gei-17 gei-18 gem-1 gen-1 ger-1 gfm-1 gid-1 gid-2 gid-7 gipc-1 glam-1 glam-2 glam-3 glam-4
glb-1 glb-12 glb-13 glb-17 glb-21 glb-23 glb-26 glb-27 glb-31 glb-5 glb-9 glc-2 glct-2 glct-3 glct-4 gldi-10 gldi-3 gldi-4 gldi-6 gldi-9 gldr-2 glh-1 glh-2 gln-1 gln-2
gln-6 glna-2 glna-3 glo-2 glo-3 glr-1 glr-2 glr-8 glr-9 glrx-3 glt-4 glt-6 glt-7 gly-15 gly-16 gly-17 gly-18 gly-4 gly-6 gly-7 gly-9 gmap-1 gmap-3 gmeb-2 gmpr-1
gna-2 gnrr-4 gnrr-5 gnrr-6 goa-1 gon-1 gon-2 gop-3 gos-28 got-2.1 got-2.2 gpa-11 gpa-12 gpa-14 gpa-2 gpa-4 gpa-5 gpa-6 gpb-2 gpc-1 gpch-1 gpdh-3 gpi-1 gpn-1 gpr-158
gpx-2 gpx-3 gpx-4 gpx-5 gpx-7 grd-1 grd-10 grd-12 grd-16 grd-5 grd-8 grd-9 grdn-1 grl-12 grl-16 grl-21 grl-22 grl-28 grl-30 grl-6 grl-9 grld-1 gro-1 grp-1 grsp-1
grsp-4 gsk-3 gsnl-1 gsp-1 gss-1 gst-10 gst-14 gst-18 gst-21 gst-26 gst-30 gst-33 gst-35 gst-41 gst-43 gst-6 gst-8 gsto-2 gtap-2 gtbp-1 gtf-2E1 gtf-2F1 gtf-2H1 gtnt-10 gtnt-11
gtnt-18 gtnt-2 gtnt-23 gtnt-24 gtnt-27 gtnt-31 gtnt-35 gtnt-37 gtnt-38 gtnt-39 gtnt-40 gtnt-44 gtnt-48 gtnt-51 gtnt-52 gtnt-53 gtnt-54 gtnt-6 gtnt-9 gur-3 H01G02.1 H01G02.4 H01M10.2 H02F09.2 H02F09.3
H03A11.2 H03G16.1 H03G16.6 H04J21.1 H05C05.3 H05O09.3 H06A10.1 H06I04.5 H06I04.6 H08J19.1 H10D12.2 H10E21.1 H10E21.4 H10E21.5 H11E01.2 H12D21.11 H12D21.9 H12I13.1 H12I13.5 H12I13.6 H12I19.8 H13N06.7 H14A12.3 H14A12.5 H14E04.3
H14N18.4 H17B01.2 H18N23.2 H19J13.2 H20J04.4 H20J04.9 H23L24.1 H24K24.2 H25K10.1 H25K10.2 H27A22.1 H28G03.2 H28G03.3 H29C22.1 H31G24.3 H32C10.1 H32K16.2 H35B03.1 H40L08.3 H42K12.3 H43E16.1 hacd-1 hacl-1 haf-4 hal-3
ham-3 hap-1 haps-1 har-2 hars-1 hasp-1 hat-1 hcp-3 hcp-4 hda-2 hda-3 hecw-1 hel-1 hen-1 hex-1 hex-2 hgap-2 hhat-2 hid-1 hil-2 hil-6 hil-8 him-1 him-4 him-5
hint-1 his-10 his-12 his-13 his-14 his-15 his-25 his-26 his-42 his-43 his-44 his-45 his-55 his-59 his-60 his-63 his-69 his-72 his-9 hlb-1 hlh-11 hlh-13 hlh-19 hlh-25 hlh-28
hlh-3 hlh-30 hlh-4 hlh-8 hmbx-1 hmg-1.1 hmg-11 hmg-12 hmg-20 hmg-5 hmgr-1 hmgs-1 hmr-1 hog-1 homt-1 hop-1 hot-5 hot-8 hot-9 hpa-2 hpd-1 hphd-1 hpl-1 hpl-2 hpo-11
hpo-13 hpo-15 hpo-2 hpo-28 hpo-29 hpo-30 hpo-32 hpo-37 hpo-40 hpo-6 hpo-7 hpo-8 hpr-17 hprt-1 hpx-2 hrg-14 hrg-3 hrg-5 hrg-7 hrpa-2 hrpc-1 hrpk-1 hrpr-1 hrpu-2 hsd-1
hsf-1 hsp-1 hsp-12.3 hsp-16.20 hsp-17 hsp-3 hsp-43 hsp-6 hsp-60 hsp-75 hst-2 htip-2 htp-2 htp-3 htt-1 hum-2 hxk-2 hxk-3 hzl-1 iars-1 iars-2 icd-1 icl-1 idh-2 idhg-1
idpb-2 idpb-5 idpc-1 idpc-4 idpp-1 idpp-12 idpp-13 idpp-14 idpp-3 idpp-4 idpp-5 idpp-9 ifas-1 ifas-3 ifc-1 ifd-2 ife-1 ife-2 ife-5 iffb-1 ifo-1 ift-20 ify-1 igeg-2 ikb-1
ikke-1 ilcr-1 ilcr-2 ile-1 ilys-2 ima-1 imb-2 immp-2 immt-1 imph-1 inf-1 inpp-5K ins-1 ins-11 ins-12 ins-14 ins-15 ins-16 ins-18 ins-20 ins-24 ins-26 ins-29 ins-32 ins-33
ins-34 ins-35 ins-4 ins-7 ins-8 ins-9 insc-1 ints-11 ints-4 ints-5 ints-8 ints-9 inx-13 inx-15 inx-18 inx-5 ipgm-1 ipla-1 ipla-4 ipla-7 ipmk-1 irg-6 irld-10 irld-11 irld-13
irld-15 irld-20 irld-21 irld-22 irld-23 irld-26 irld-27 irld-34 irld-35 irld-38 irld-43 irld-44 irld-45 irld-47 irld-48 irld-51 irld-53 irld-55 irld-57 irld-62 irld-63 irld-65 irld-67 iscu-1 isy-1
ivd-1 ivph-3 jac-1 jbts-14 JC8.16 JC8.7 jip-1 jmjd-2 jmjd-3.2 jnk-1 jud-4 K01A12.3 K01A12.4 K01A2.10 K01A6.4 K01C8.2 K01D12.10 K01D12.7 K01D12.8 K01G12.3 K02B12.2 K02B7.3 K02C4.5 K02D10.3 K02E10.4
K02E10.5 K02E10.6 K02E10.7 K02E11.10 K02E11.5 K02E11.6 K02E11.9 K02E2.11 K02E2.7 K02E7.11 K02F3.9 K02F6.4 K02F6.6 K03A11.6 K03B4.6 K03B4.8 K03B8.4 K03B8.6 K03D3.2 K03D7.8 K03H1.13 K03H6.5 K04A8.2 K04A8.3 K04C1.3
K04C1.5 K04C2.3 K04F1.1 K04F10.2 K04F10.7 K04G2.10 K04G2.7 K04G7.1 K05B2.4 K05C4.10 K05C4.7 K05C4.9 K05F1.10 K05F1.6 K05F6.10 K05F6.4 K05G3.2 K06A4.2 K06A9.3 K06B4.3 K06B9.2 K06C4.7 K06G5.3 K06H6.5 K06H7.7
K07A1.1 K07A12.1 K07B1.7 K07C5.2 K07D4.2 K07D4.6 K07E8.1 K07E8.7 K07F5.12 K07F5.8 K07G5.4 K07G6.1 K07H8.2 K07H8.5 K07H8.7 K08A2.2 K08B4.7 K08B5.2 K08C7.7 K08C9.2 K08C9.7 K08D10.10 K08D10.14 K08D10.9 K08D8.1
K08D8.5 K08D8.6 K08E7.5 K08E7.6 K08F4.3 K08F4.5 K08F9.4 K08H2.5 K09A11.1 K09A9.8 K09B3.1 K09C4.4 K09C4.6 K09C6.10 K09C6.3 K09C6.6 K09C6.7 K09C6.9 K09C8.2 K09C8.9 K09D9.3 K09D9.9 K09E2.3 K09F5.4 K09F6.11
K09F6.3 K09F6.4 K09F6.9 K09H11.15 K09H11.5 K09H9.5 K09H9.9 K10B4.1 K10C2.2 K10C2.6 K10C2.7 K10C2.8 K10C3.5 K10D11.2 K10D6.4 K10F12.7 K10G4.15 K10G4.16 K10G4.3 K10G4.5 K10G6.5 K10G6.9 K10H10.10 K10H10.5 K10H10.7
K11D12.11 K11D12.12 K11D2.1 K11E8.7 K11H12.1 K11H12.10 K11H12.11 K11H12.3 K11H12.4 K11H12.7 K11H12.8 K11H3.8 K12B6.4 K12B6.9 K12C11.3 K12C11.5 K12C11.6 K12G11.6 K12H4.5 K12H4.6 K12H6.10 K12H6.2 K12H6.7 kal-1 kbp-3
kbp-4 kcc-1 kcc-3 kcnl-1 kcnl-4 kdin-1 kdp-1 kel-1 kgb-1 kin-1 kin-15 kin-16 kin-2 kin-29 kin-30 kin-34 kin-35 kin-9 klc-1 klc-2 kle-2 klf-2 klf-3 klo-1 klo-2
klp-17 klp-19 klp-7 kmo-1 knl-1 knl-2 kola-4 kqt-3 ksr-1 kvs-1 kvs-2 kvs-3 kvs-5 lab-2 lact-5 lact-7 lact-9 lad-2 laf-1 lag-1 lagr-1 lars-2 latd-1 lbp-5 lbp-7
lbp-8 lbp-9 ldh-1 lec-7 lec-8 lelo-1 lelo-2 lelo-3 lem-3 let-2 let-383 let-418 let-502 let-767 lev-11 lev-9 lgc-12 lgc-13 lgc-17 lgc-23 lgc-25 lgc-29 lgc-31 lgc-32 lgc-39
lgc-44 lgc-50 lgc-58 lgc-7 lgc-8 lge-1 lgg-1 lgg-3 lgx-1 lhfp-4 lhpp-1 lid-1 lido-14 lido-17 lido-4 lido-5 lido-8 lim-9 lin-1 lin-15B lin-18 lin-25 lin-31 lin-33 lin-35
lin-40 lin-42 lin-46 lin-48 lin-49 lin-56 lin-59 lin-66 lin-8 linc-114 lipl-1 lipl-2 lipl-3 lipl-6 lipl-8 lips-1 lips-11 lips-12 lips-13 lips-14 lips-15 lips-16 lips-6 lips-9 lipt-1
lir-1 lir-2 lis-1 lit-1 lmd-1 lmd-3 lmd-4 lmp-2 lnkn-1 lntl-1 lon-8 lotr-1 lov-1 lpr-5 lpr-6 lpr-7 lrk-1 lron-1 lron-10 lron-12 lron-15 lron-4 lron-5 lron-6 lrpr-1
lsm-3 lsm-8 lst-4 lsy-12 lsy-13 lsy-2 lsy-27 ltah-1.2 ltd-1 lurp-1 lury-1 lys-2 lys-6 lyst-1 M01A8.1 M01B2.12 M01B2.13 M01B2.8 M01E11.1 M01E5.1 M01E5.2 M01E5.3 M01E5.4 M01G12.14 M01G12.9
M01G5.1 M01H9.3 M02B7.7 M02D8.2 M02D8.7 M03A1.8 M03A8.3 M03B6.3 M03C11.3 M03D4.4 M03E7.1 M03F8.6 M04C3.1 M04C3.2 M04D5.4 M04F3.2 M04G7.1 M04G7.2 M05B5.1 M106.7 M110.10 M117.1 M117.3 M142.5 M151.2
M151.3 M151.9 M162.15 M162.5 M163.10 M163.5 M163.7 M163.8 M163.9 M195.4 M199.134 M199.9 M28.2 M28.4 M57.1 M6.11 M60.4 M60.7 M70.5 mab-23 mac-1 madd-2 madd-4 madf-2 madf-3
madf-4 madf-5 madf-9 maea-1 mage-1 magi-1 magu-1 magu-2 magu-4 mai-2 malt-1 mam-2 mam-6 mam-8 mans-1 map-1 map-2 maph-1.1 maph-1.3 marc-2 marc-5 mars-1 math-1 math-10 math-19
math-2 math-26 math-27 math-3 math-31 math-35 math-38 math-41 math-42 math-43 math-44 math-48 math-49 math-50 mau-2 max-1 mbf-1 mboa-6 mca-1 mca-3 mcd-1 mce-1 mcm-4 mct-1 mct-2
mct-3 mdf-1 mdh-1 mdss-1 mdt-19 mdt-21 mdt-28 mdt-6 mdt-9 mec-1 mec-10 mec-15 mec-18 mec-4 mec-7 mec-9 mecr-2 mef-2 meg-3 meg-4 meic-1 mek-1 mekk-3 mel-11 mel-28
mel-46 melo-2 memi-2 memi-3 mes-3 mes-4 mesp-1 met-1 met-2 metl-18 metl-5 metl-6 mex-1 mex-3 mfap-1 mff-2 mfsc-1 mfsd-10 mfsd-11 mfsd-13.2 mfsd-6 mgrn-1 mib-1 mif-1 mif-3
mif-4 mig-10 mig-17 mig-18 mig-39 mig-5 miga-1 mihp-2 mina-1 mip-1 mip-2 mir-8199 miro-1 mis-12 misc-1 mks-2 mks-3 mks-5 mksr-2 mlc-4 mlh-1 mlp-1 mls-2 mlt-11 mlt-9
mltn-10 mltn-11 mltn-13 mltn-2 mltn-3 mltn-4 mltn-5 mltn-6 mltn-7 mma-1 mnm-2 mnr-1 moa-2 mob-3 moc-3 moc-5 mod-1 mog-5 molo-1 mom-2 mom-5 mop-25.1 morc-1 mpc-2 mppa-1
mps-3 mps-4 mpst-2 mpst-4 mpst-6 mpst-7 mpz-1 mpz-3 mrck-1 mrg-1 mrp-2 mrp-4 mrp-6 mrpl-15 mrpl-16 mrpl-2 mrpl-28 mrpl-34 mrpl-36 mrpl-39 mrpl-41 mrpl-47 mrpl-48 mrpl-51 mrpl-53
mrps-10 mrps-12 mrps-15 mrps-16 mrps-17 mrps-18.C mrps-18B mrps-23 mrps-28 mrps-30 mrps-9 mrrf-1 mrt-2 msa-1 msh-6 msi-1 msp-10 msp-152 msp-19 msp-3 msp-32 msp-40 msp-50 msp-57 msp-64
msp-74 msp-76 msp-77 msp-78 msrp-1 mter-4 mtg-1 mth-2 mthf-1 mtl-2 mtm-1 mtm-3 mtp-18 mtre-1 mtrf-1L mtx-1 mtx-2 mua-6 mus-101 mut-14 mut-15 mut-7 mutd-1 mvb-12 myo-1
myo-5 myrf-1 myrf-2 nab-1 nac-3 nape-2 nas-1 nas-14 nas-15 nas-17 nas-19 nas-25 nas-27 nas-3 nas-5 nas-9 natc-3 nbet-1 nbs-1 nca-2 ncam-1 ncl-1 ncr-2 ncs-3 ncs-4
ncs-7 ncx-10 ncx-7 ndab-1 ndab-2 ndc-80 ndg-4 ndk-1 ndnf-1 ndua-12 ndua-5 ndub-2 ndub-3 ndub-5 ndub-7 nduc-2 nduf-9 nduv-2 nduv-3 ndx-2 ndx-3 ndx-4 ndx-6 ndx-8 nekl-4
nemp-1 nemt-1 nep-14 nep-16 nep-21 nep-22 nep-23 nep-24 nfi-1 nft-1 nfx-1 nfyb-1 nhr-1 nhr-10 nhr-103 nhr-105 nhr-106 nhr-107 nhr-108 nhr-109 nhr-110 nhr-113 nhr-114 nhr-115 nhr-120
nhr-125 nhr-126 nhr-127 nhr-128 nhr-130 nhr-133 nhr-139 nhr-140 nhr-141 nhr-146 nhr-149 nhr-150 nhr-152 nhr-153 nhr-155 nhr-164 nhr-170 nhr-171 nhr-172 nhr-174 nhr-175 nhr-176 nhr-18 nhr-180 nhr-182
nhr-183 nhr-19 nhr-190 nhr-193 nhr-194 nhr-196 nhr-2 nhr-204 nhr-209 nhr-214 nhr-215 nhr-216 nhr-221 nhr-227 nhr-228 nhr-234 nhr-237 nhr-238 nhr-243 nhr-244 nhr-246 nhr-247 nhr-248 nhr-251 nhr-252
nhr-255 nhr-256 nhr-259 nhr-260 nhr-261 nhr-264 nhr-265 nhr-274 nhr-277 nhr-280 nhr-283 nhr-287 nhr-290 nhr-291 nhr-30 nhr-34 nhr-35 nhr-39 nhr-40 nhr-45 nhr-49 nhr-50 nhr-53 nhr-56 nhr-59
nhr-64 nhr-65 nhr-66 nhr-67 nhr-72 nhr-85 nhr-86 nhr-87 nhr-88 nhr-91 nhr-92 nhr-94 nhr-95 nhr-96 nhr-98 nhx-1 nhx-2 nhx-3 nhx-5 nhx-9 nid-1 nish-1 nit-1 nkat-1 nkb-2
nkcc-1 nlp-10 nlp-101 nlp-15 nlp-18 nlp-20 nlp-22 nlp-25 nlp-27 nlp-34 nlp-35 nlp-36 nlp-39 nlp-41 nlp-45 nlp-48 nlp-5 nlp-51 nlp-56 nlp-58 nlp-6 nlp-60 nlp-61 nlp-62 nlp-64
nlp-69 nlp-70 nlp-71 nlp-79 nlp-89 nlp-90 nlp-91 nlr-1 nlt-1 nmat-1 nmat-2 nmgp-1 nmr-2 nmrk-1 nmtn-1 nmy-2 nmy-3 nob-1 noca-2 nog-1 nol-10 nol-56 nol-58 nol-6 nonu-1
npa-1 npax-1 npl-4.1 npl-4.2 npp-12 npp-13 npp-15 npp-22 npp-25 npp-4 npp-5 npp-7 npr-1 npr-10 npr-11 npr-14 npr-15 npr-19 npr-2 npr-22 npr-27 npr-29 npr-3 npr-31 npr-32
npr-33 npr-35 npr-36 npr-42 npr-43 npr-44 npr-5 npr-6 npr-8 npr-9 nprl-2 nprt-1 nra-2 nrde-2 nrde-3 nrfl-1 nse-1 nse-4 nspa-1 nspa-3 nspa-9 nspb-1 nspb-3 nspb-5 nspe-1
nspe-6 nspg-10 nspg-14 nspg-5 nspg-6 nspg-7.1 nspg-8 nspg-9 nsph-1.1 nsph-1.2 nsph-4.1 nsph-4.2 nssp-12 nssp-16 nssp-21 nssp-22 nssp-24 nssp-30 nssp-34 nssp-36 nssp-39 nssp-45 nssp-46 nssp-48 nssp-52
nssp-53 nssp-54 nssp-57 nssp-59 nssp-62 nssp-64 nssp-65 nssp-66 nssp-68 nssp-7 nssp-79 nssp-80 nssp-81 nssp-83 nssp-85 nssp-86 nssp-87 nssp-88 nssp-91 nst-1 nstp-10 nstp-2 nstp-5 nstp-6 nstp-7
nstp-9 nsun-2 nsy-7 nte-1 ntfc-1 nth-1 ntl-4 ntr-1 ntr-2 nuaf-3 nud-2 num-1 numr-1 numr-2 nuo-1 nuo-4 nuo-5 nurf-1 nxnr-1 nyn-1 oac-1 oac-12 oac-14 oac-17 oac-19
oac-21 oac-27 oac-34 oac-36 oac-38 oac-40 oac-41 oac-43 oac-44 oac-48 oac-52 oac-56 oac-6 oaz-1 ocr-1 ocr-2 ocr-3 oct-2 octr-1 odd-1 odr-1 odr-10 ogdh-2 ogr-2 ogt-1
oig-4 oig-8 old-1 old-2 olrn-1 oma-1 oma-2 ooc-5 osm-1 osm-3 osm-5 osm-6 osm-8 osr-1 otpl-4 otpl-7 otpl-8 oxa-1 oxy-4 pab-1 pab-2 pabp-2 pak-1 pak-2 pal-1
pals-10 pals-11 pals-14 pals-20 pals-24 pals-25 pals-3 pals-40 paml-1 pamn-1 pana-1 pap-2 papl-1 par-1 par-3 parn-1 pas-1 pas-2 pas-3 pas-4 pat-3 pat-6 pax-2 pbo-5 pbs-2
pbs-7 pcca-1 pcdr-1 pch-2 pck-1 pck-2 pcn-1 pcp-1 pcp-3 pcp-4 pcyt-2.1 pcyt-2.2 pdcd-2 pde-6 pdhb-1 pdhk-2 pdi-1 pdr-1 pdtf-1 pdzd-8 pef-1 pei-1 pept-3 perm-2 perm-3
pes-1 pes-2.1 pes-2.2 pes-4 pes-7 pes-8 pes-9 pfd-3 pfd-4 pfd-5 pfk-1.1 pfkb-1.2 pfn-2 pgap-2 pgap-3 pgl-2 pgp-1 pgp-14 pgp-2 pgp-9 pha-2 pha-4 phat-4 phat-5 phf-32
phf-33 phf-5 phg-1 phkb-1 phlp-2 pho-14 pho-4 pho-6 pho-7 phyh-1 pid-1 pifk-1B pigk-1 pigl-1 pigq-1 pigu-1 pigw-1 pigx-1 pik-1 piki-1 pisy-1 pitr-5 pkal-1 pkc-1 pkc-2
pkc-3 pkg-2 plag-15 plc-1 plep-1 plk-1 plpp-1.2 plr-1 plx-1 pmk-1 pmlr-1 pmp-2 pmp-3 pms-2 pnc-1 pnc-2 png-1 pnk-1 pnn-1 pno-1 pole-3 polg-1 polh-1 polk-1 polq-1
pot-1 pot-2 pot-3 pph-6 ppm-1.H ppw-1 pqbp-1.1 pqn-11 pqn-15 pqn-16 pqn-2 pqn-20 pqn-21 pqn-22 pqn-24 pqn-35 pqn-37 pqn-39 pqn-42 pqn-48 pqn-52 pqn-53 pqn-68 pqn-76 pqn-78
pqn-79 pqn-8 pqn-94 pqn-96 prde-1 prdh-1 prdm-14 prhg-1 prkl-1 prmt-1 prmt-5 pro-3 prom-1 pros-1 prp-3 prp-31 prp-38 prp-6 prp-8 prp-9 prps-1 prx-1 prx-14 prx-2 prx-3
prx-6 psa-3 psd-1 psf-1 psf-3 psme-3 pssy-2 pst-1 pst-2 ptc-2 ptp-1 ptp-3 ptp-4A2 ptr-1 ptr-16 ptr-17 ptr-19 ptr-2 ptr-21 ptr-22 ptr-23 ptr-25 ptr-3 ptr-9 ptrg-1
pud-3 pudl-1 pudl-2 puf-3 puf-5 pugs-10 pugs-2 pugs-7 pup-2 pup-3 pvf-1 pxd-1 pxmp-4 pxn-1 pyc-1 pycr-1 pygo-1 pyk-1 pyt-1 pzf-1 pzls-1 qars-1 qui-1 R01B10.2 R01B10.3
R01E6.7 R01H2.4 R01H2.8 R02D3.8 R02D5.10 R02D5.8 R02E12.4 R02E4.3 R02F2.1 R03A10.5 R03C1.1 R03G8.1 R03G8.3 R03G8.6 R03H10.2 R03H10.4 R03H10.6 R04B5.1 R04B5.11 R05A10.5 R05A10.7 R05A10.8 R05D11.9 R05D3.5 R05D3.6
R05D3.8 R05D7.7 R05G6.1 R05G6.11 R05G9.1 R05H10.1 R05H11.1 R05H11.2 R05H5.7 R06A10.1 R06A10.4 R06B10.2 R07A4.3 R07A4.4 R07B1.5 R07B7.2 R07B7.6 R07B7.9 R07C12.1 R07E3.4 R07E5.17 R07E5.4 R07E5.7 R07G3.7 R07H5.9
R08A2.2 R08A2.5 R08A2.9 R08B4.3 R08C7.1 R08C7.11 R08C7.12 R08D7.7 R08E3.2 R08E3.3 R08E5.4 R09A8.5 R09E10.1 R09E10.2 R09E10.5 R09E10.6 R09E10.8 R09F10.1 R09H10.3 R102.3 R102.4 R102.6 R102.8 R105.1 R107.2
R10A10.1 R10D12.1 R10D12.15 R10D12.6 R10D12.7 R10E11.6 R10E4.6 R10E8.8 R10F2.5 R10H10.3 R10H10.4 R10H10.7 R11.3 R11.4 R119.1 R119.5 R11D1.7 R11E3.2 R11F4.2 R11F4.3 R11G1.7 R11H6.2 R11H6.5 R12B2.2 R12C12.10
R12C12.6 R12C12.7 R12C12.9 R12E2.11 R12E2.14 R12E2.15 R12H7.4 R13A1.1 R13A1.7 R13A5.15 R13D11.3 R13H4.7 R144.10 R148.3 R151.1 R151.4 R151.8 R155.4 R166.3 R186.3 R186.8 R31.2 R52.4 R53.8 R74.2
rab-18 rab-21 rab-28 rab-5 rab-6.1 rabi-1 rabn-5 rabr-3 rabx-5 rack-1 rad-54.L rae-1 ragc-1 ran-2 ran-3 rba-1 rbf-1 rbg-1 rbg-3 rbm-12 rbm-17 rbm-25 rbm-26 rbm-28 rbm-5
rbm-7 rbmx-2 rcs-1 rde-2 ref-1 ref-2 rei-1 reps-1 rer-1 ret-1 rfgp-1 rfk-1 rfl-1 rfp-1 rft-2 rga-1 rga-2 rga-3 rga-5 rga-9 rgba-1 rgl-1 rgs-11 rgs-2 rgs-9
rha-1 rha-2 rho-1 rib-2 ric-19 ric-7 ric-8 rif-1.2 rig-1 rig-4 rig-6 rike-1 rimb-1 rin-1 riok-1 riok-2 rips-1 rlbp-1 rmd-1 rmd-2 rmd-5 rme-2 rme-4 rme-6 rml-1
rnh-1.0 rnh-1.1 rnp-3 rnp-4 rnr-2 rocf-1 rog-1 rol-1 rom-1 rom-5 romo-1 rpa-1 rpa-3 rpac-19 rpap-2 rpb-10 rpb-12 rpb-5 rpb-9 rpc-1 rpc-2 rpi-1 rpia-1 rpl-10a rpl-10L
rpl-14 rpl-15 rpl-17 rpl-21 rpl-22 rpl-23 rpl-24 rpl-26 rpl-27 rpl-29 rpl-30 rpl-34 rpl-35 rpl-35A rpl-36 rpl-37.1 rpl-37.2 rpl-37A rpl-38 rpl-4 rpl-9 rplp-2.1 rpm-1 rpms-1 rpn-10
rpn-12 rpn-6.1 rpn-7 rpn-9 rpoa-12 rpoa-2 rps-12 rps-13 rps-15 rps-15A rps-17 rps-2 rps-25 rps-27A rps-28 rps-3 rps-7 rpsa-1 rpy-1 rrf-1 rsa-2 rsd-6 rsf-1 rskd-1 rskn-2
rsl-24D1 rsp-2 rsp-5 rsp-7 rsu-1 rtel-1 rund-1 sacy-1 sago-2 sam-10 sams-1 sars-1 sas-5 sax-1 sax-7 sbsp-1 scav-4 scav-5 scl-12 scl-13 scl-2 scl-20 scl-21 scl-25 scl-9
scm-1 scpl-3 scpl-4 scrm-4 scrm-5 scrm-7 scrt-1 scyl-1 sdc-2 sdf-9 sdhb-1 sdz-10 sdz-2 sdz-20 sdz-24 sdz-25 sdz-26 sdz-27 sdz-30 sdz-31 sdz-33 sdz-5 sdz-6 sdz-7 sdz-9
seb-3 sec-10 sec-11 sec-12 sec-20 sec-22 sec-24.1 secs-1 sek-3 sek-4 sel-12 sel-13 sel-8 selt-1.2 semi-1 semo-1 sep-1 sepa-1 ser-2 ser-6 sesn-1 set-11 set-12 set-13 set-15
